Disease: Wilms Tumor 6
Species: Homo sapiens
Database: Rat Genome Database disease ontology annotations
Description: This tumor is the most common renal tumor of childhood. It is often described as an embryonal tumor, as it arises from embryonal cells in which growth and/or differentiation have become dysregulated during development.
Identifier: DOID:9007268
Synonyms: CHILDHOOD KIDNEY WILMS TUMOR; WT6
Parent terms: is a hereditary Wilms' tumor
Evidence codes: IAGP association of genotype and phenotype

Genes annotated directly (1):
- REST (RE1 silencing transcription factor): IAGP from ClinVar; IAGP from ClinVar PMID:25741868; IAGP from ClinVar PMID:26551668; 1 more | susceptibility, IAGP from OMIM
